# Papillary urothelial carcinoma

Organism: Homo sapiens
Source: DisGeNET, all sources
Class: Neoplastic Process

Score below 0.1, mostly text-mined (14):
CISH, ESR1, HRAS, PKM, ZEB1, AKR1C3, SOCS1, SOCS6, ZEB2, HTATIP2, CD274, MIR145, MIR205, LNCR1

UMLS: C1368911
